MTIF2
Homo sapiens, miEAA, miRTarBase mature

microRNAs (5):
- hsa-miR-1255b-2-3p
- hsa-miR-3145-3p
- hsa-miR-484
- hsa-miR-548m
- hsa-miR-6500-3p
